# inner plexiform layer

Organism: Homo sapiens
Source: Harmonizome dataset TISSUES Text-mining Tissue Protein Expression Evidence Scores
Set type: tissue
Association: protein-tissue associations from automated text-mining of biomedical literature
Measurement: association by text-mining

The layer of the retina composed of the processes of bipolar cells, ganglion cells, and amacrine cells; a layer containing synaptic contacts. (BRENDA Tissue and Enzyme Source Ontology, BTO_0003175)

Genes (249):
CHAT, TH, RCVRN, GJD2, OPN4, CALB1, CALB2, PVALB, GPHN, CCNDBP1, BSN, DNAAF10, TAC1, GAD2, GRIA4, CTBP2, SST, GJC1, SLC6A1, DSCAM, SYP, CPLX4, IQSEC2, POU4F1, ACHE,
ENTPD5, DLG3, SLC17A8, MPP4, SYNPR, NPY, LRIT3, CPLX3, OPA1, TAP1, FAM161B, SLC17A7, GRIA1, IQSEC3, FAT3, GLRA3, SNAP25, SYN1, VSX2, SACS, NGB, GRIN2A, FUT4, NTS, RIT2,
THY1, VEZF1, SDK2, FAM161A, PNMA2, RLBP1, SEMA5B, NYX, PNMT, GRM7, IQSEC1, BDNF, RAX2, GRM6, STX1A, NCAN, EYS, CTXN1, STX3, CNRIP1, CSAD, IMPG2, HCN4, SV2B, IRX6,
GAD1, RHO, NLGN2, ISL1, DSCAML1, P2RX2, MAP1A, DNTT, NUMBL, CABP5, UNC13A, PADI2, PCDH19, GRIK1, P2RX1, SLC18A3, SDK1, ABAT, SLC30A7, SLC1A2, CCK, VIP, BARHL2, ADCYAP1, CNTF,
NBPF1, CHRNA4, ABHD6, GRIN2B, SCGN, VSX1, CALCR, NPS, KIF3A, CNR1, GRM4, GFAP, HCN1, PTPRZ1, GNAT1, GLUL, GUCY2C, NPR1, UNC119, GRM2, NCKAP1, GUCY2D, TACR1, GPM6A, LIN7C,
ISL2, GDF5, GCG, NCALD, SIGMAR1, P2RX7, SV2C, CNTN2, SLC30A10, KCNH5, NRDC, GAP43, DECR1, VCAN, RELN, DNM3, TULP1, FAT2, SORT1, PARD3, RAB3C, ERC1, SDF4, CABP1, CAST,
POPDC1, PRPH2, FAT4, NRL, PLXNA3, NTF3, KCNH6, GRIN2D, NEUROD6, DLG1, GJB5, TUBG1, DLG4, FAAH, SKAP2, CDH7, SLC38A5, GRM5, SLC17A6, ASMT, SLC32A1, NLGN3, NELL2, TRPC4, BCHE,
CDH19, SEMA5A, LIN7A, SHANK2, SHC3, PLXNA4, RAB3A, RS1, PCP2, RAB43, RERE, MINK1, GLRA1, ADORA1, KCNJ10, GRIN3A, CPLX1, GCAT, RAB3B, ATP2B3, SEMA6A, MTNR1A, OGA, RND1, NEUROD2,
MTNR1B, MACF1, UBE2K, NGFR, CDK5, CRYBB2, AACS, CAPN2, SLC30A8, RPH3A, GRIA2, GJA1, CNGA3, KCNA1, PCDH11Y, GRM1, RBP1, RBFOX3, NOTO, CASP3, COX8A, PCDH11X, NLGN1, SYT2, PLP1,
SV2A, DBH, MAP1B, CNTN1, TRPC1, DPYSL5, TPBG, SYN2, MAP2, AADAT, TRPM1, SCN8A, TRO, TRPV4, ROM1, BMP8B, AMPD2, NEFH, SHC1, GRM8, BHLHE22, LHX1, GYG1, PPARD
